platelet-derived growth factor beta-receptor activity
Homo sapiens, Gene Ontology annotations

Combining with platelet-derived growth factor isoform PDGF-BB or PDGF-AB to initiate a change in cell activity.

Identifier: GO:0005019
Synonyms: PDGF beta-receptor activity
Parent terms: is a platelet-derived growth factor receptor activity
Aspect: molecular function
Evidence codes: IBA biological aspect of ancestor; IDA direct assay; IEA electronic annotation; IMP mutant phenotype; TAS traceable author statement

Genes annotated directly (2):
- PDGFRB (platelet derived growth factor receptor beta): enables, IDA PMID:1314164; IDA PMID:2536956; IMP PMID:2554309; IMP PMID:26599395; 3 more
- PDGFRL (platelet derived growth factor receptor like): enables, TAS PMID:7898930
